Organism: Caenorhabditis elegans
Source: GTRD 18.06
Method: at least one ChIP-seq meta-cluster of the factor in the promoter, -1000 to +100 bp from the transcription start site

Bound genes (57):
sre-27, srz-11, C18D4.t1, 21ur-10257, swan-2, T07F10.3, F56G4.6, W04C9.4, C18H7.6, F10E9.4, Y22F5A.11, cyn-10, F10E9.7, srz-55, srh-147, Y22F5A.8, sri-65, lig-4, 21ur-5803, F53B7.13, srh-136, kbrl-1, srz-92, mog-4, 21ur-820,
ppcd-1, srab-8, gcsh-2, 21ur-7158, F01D4.5, nssp-65, sri-6, F25H9.7, fbxa-84, sre-42, ZK1037.12, srz-10, srz-75, C18H7.4, srz-23, srz-37, akap-17A, ced-5, T06E6.15, F10E9.5, C07H6.2, wbp-4, srz-82, B0198.10, srh-159,
F13A7.14, R02F11.2, K10D6.4, sri-7, cepr-104.3, sre-41, F22E12.10

Factor: hlh-4 (Helix-loop-helix protein 4)
